Organism: Homo sapiens
Source: Enrichr library GeDiPNet 2023
Set type: genes associated with a disease
Resource: http://gedipnet.bicnirrh.res.in/

Genes (95):
ACO2, ACOX1, ACTG1, ADAMTSL1, ADCY1, ARSA, ATP2B2, ATP6V0A4, BRAF, C9orf72, CATSPER2, CD109, CDH23, CHCHD10, CHSY1, COA8, COCH, COG4, COL2A1, COL4A5, DCAF17, DNAJC19, DNAJC3, DSPP, ERCC2,
ERCC3, FUS, GATA3, GIPC3, GJB2, GP1BA, GP1BB, GRXCR2, GSDME, GTF2E2, GTF2H5, HAAO, HGF, IARS2, IGF1, ITGA2, ITGA2B, ITGB3, KCNE1, KCNJ10, KCNQ1, LHFPL5, LOXHD1, MARS2, MARVELD2,
MITF, MPLKIP, MT-CO1, MT-CO2, MT-CO3, MT-CYB, MT-ND1, MT-ND5, MT-ND6, MT-TC, MT-TF, MT-TK, MT-TL1, MT-TQ, MT-TS1, MT-TS2, MT-TV, MT-TW, MYH14, MYO1C, MYO6, MYO7A, NARS2, OTOF, POGZ,
POLG, POLR3H, POU3F4, PSAP, RIPOR2, RNF113A, RTTN, SLC26A4, SLC52A3, SQSTM1, STRC, TARDBP, TBC1D24, TBK1, TIMM8A, TP63, TUBB3, TWNK, USH2A, VCP

Gene set: Sensorineural Hearing Loss
